Organism: Caenorhabditis elegans
Source: GTRD 18.06
Method: at least one ChIP-seq meta-cluster of the factor in the promoter, -1000 to +100 bp from the transcription start site

Bound genes (92):
- 21ur-13979 (ncRNA)
- ajm-1 (Apical junction molecule;Apical junction molecule ajm-1)
- atad-3 (ATPase family AAA domain-containing protein 3)
- atx-2 (Ataxin-2 homolog;Sm domain-containing protein)
- B0334.12 (ncRNA)
- C02B4.8 (ncRNA)
- C02B4.t2 (tRNA-Tyr)
- C04A11.t1 (tRNA-Leu)
- C04G6.12 (ncRNA)
- C05D2.16 (ncRNA)
- C05D2.17 (ncRNA)
- C33G3.12 (ncRNA)
- C33G3.t2 (tRNA-Lys)
- C37A2.t1 (tRNA-Cys)
- C41C4.11 (ncRNA)
- C41C4.15 (ncRNA)
- C41C4.9 (uncharacterized protein)
- C46C2.8 (ncRNA)
- C51F7.3 (ncRNA)
- C51F7.4 (ncRNA)
- chst-1 (Carbohydrate sulfotransferase chst-1)
- cpr-9 (Peptidase C1A papain C-terminal domain-containing protein)
- D1046.11 (ncRNA)
- D1046.6 (ncRNA)
- D1046.t1 (tRNA)
- ears-2 (Nondiscriminating glutamyl-tRNA synthetase EARS2, mitochondrial)
- ecps-1 (Proteasome component Ecm29 N-terminal domain-containing protein)
- emb-1 (Anaphase-promoting complex subunit emb-1)
- F15G9.8 (ncRNA)
- F15G9.t1 (tRNA-Ala)
- F15G9.t2 (tRNA-Ala)
- F17H10.8 (ncRNA)
- F17H10.t1 (tRNA-Gly)
- F32E10.10 (ncRNA)
- F36H1.17 (ncRNA)
- F38E11.14 (ncRNA)
- F41D9.15 (ncRNA)
- F41D9.t1 (tRNA-Arg)
- F41D9.t2 (tRNA-Arg)
- F41D9.t3 (tRNA-Asn)
- F47E1.13 (ncRNA)
- F47E1.t1 (tRNA-Gln)
- F57F5.7 (ncRNA)
- F57F5.t1 (tRNA-Ile)
- gcy-33 (Soluble guanylate cyclase gcy-33;guanylate cyclase)
- H09I01.2 (ncRNA)
- H09I01.4 (ncRNA)
- K06A4.13 (ncRNA)
- K06A4.t1 (tRNA-Ala)
- K10D2.5 (uncharacterized protein)
- K12H4.5 (uncharacterized protein)
- M01E5.8 (ncRNA)
- M01E5.t1 (tRNA-Lys)
- M02F4.t1 (tRNA-Gly)
- M02F4.t2 (tRNA-Glu)
- mir-51 (ncRNA)
- mrps-28 (Mitochondrial Ribosomal Protein, Small)
- nrde-2 (Nuclear exosome regulator NRDE2)
- prp-19 (Pre-mRNA-processing factor 19)
- R01H5.2 (ncRNA)
- R01H5.t1 (tRNA-Thr)
- R04D3.t2 (tRNA-Val)
- R04D3.t3 (tRNA-Pro)
- sls-2.9 (ncRNA)
- sms-3 (Putative phosphatidylcholine:ceramide cholinephosphotransferase 3;Sphingomyelin synthase-like domain-containing protein)
- spcs-3 (Signal peptidase complex subunit 3)
- sre-23 (Serpentine Receptor, class E (Epsilon))
- T02E1.9 (ncRNA)
- T03F7.14 (ncRNA)
- T03F7.8 (ncRNA)
- T06C12.16 (ncRNA)
- T19B4.8 (ncRNA)
- T19B4.9 (ncRNA)
- T27A3.12 (ncRNA)
- T27A3.9 (ncRNA)
- T28D6.10 (ncRNA)
- T28D6.13 (ncRNA)
- T28D6.15 (ncRNA)
- twk-5 (Potassium channel domain-containing protein)
- uncp-18 (Syntaxin-binding protein 1)
- W03C9.9 (ncRNA)
- W05B2.8 (ncRNA)
- wrt-3 (Warthog protein 3)
- Y23H5B.10 (ncRNA)
- Y23H5B.7 (pseudo)
- Y32B12B.4 (Lin-15A/B-like domain-containing protein)
- Y43F8C.22 (ncRNA)
- ZK265.10 (ncRNA)
- ZK643.9 (ncRNA)
- ZK899.10 (ncRNA)
- ZK899.9 (ncRNA)
- ZK899.t1 (tRNA-Pro)

Factor: hlh-6 (Helix-loop-helix protein 6)
